Organism: Homo sapiens
Source: miEAA, miRTarBase mature

microRNAs (2):
- hsa-miR-19b-3p
- hsa-miR-320a-3p

microRNA set: ALKBH6
